Relations of Homo sapiens LRP10 in curated interaction databases, through Pathway Commons

LRP10 interacts with ABHD14A (BioGRID) [PMID 33961781]; ADAM21 (IntAct/BioGRID) [PMID 28514442, 33961781]; ADGRG5 (IntAct/BioGRID) [PMID 28514442, 33961781]; ADORA2B (BioGRID) [PMID 33961781]; ALG6 (BioGRID) [PMID 33961781]; BCL2L2 (IntAct) [PMID 32296183]; BCL2L2-PABPN1 (IntAct) [PMID 32296183]; C16orf92 (IntAct/BioGRID) [PMID 32296183]; C3orf52 (BioGRID) [PMID 33961781]; CALHM5 (BioGRID) [PMID 33961781]; CDC42 (BioGRID) [PMID 31871319]; CHRM3 (IntAct/BioGRID) [PMID 28514442, 33961781]; CISD2 (IntAct/BioGRID) [PMID 32296183]; CSNK1G2 (BioGRID) [PMID 33961781]; CTLA4 (BioGRID) [PMID 33961781]; CXCR4 (BioGRID) [PMID 33961781]; DLK2 (IntAct/BioGRID) [PMID 28514442, 33961781]; EBP (IntAct/BioGRID) [PMID 32296183]; EDAR (BioGRID) [PMID 33961781]; ENTREP3 (IntAct/BioGRID) [PMID 28514442]; FAM171B (BioGRID) [PMID 33961781]; FAM209A (IntAct/BioGRID) [PMID 32296183]; FBXO2 (BioGRID) [PMID 33961781]; FBXO6 (BioGRID) [PMID 32409323]; GCNT4 (BioGRID) [PMID 33961781].
LRP10 interacts with GGA1 (IntAct/BioGRID) [PMID 28514442, 33961781]; GGA2 (BioGRID) [PMID 31076515]; GGA3 (BioGRID) [PMID 26446845]; GJB5 (IntAct/BioGRID) [PMID 32296183]; GOLM2 (BioGRID) [PMID 32296183]; GOLT1B (IntAct/BioGRID) [PMID 26496610]; GORAB (IntAct/BioGRID) [PMID 32296183]; GPR17 (BioGRID) [PMID 33961781]; GPR182 (BioGRID) [PMID 33961781]; GPRC5B (BioGRID) [PMID 33961781]; HEATR3 (BioGRID) [PMID 33961781]; HEPACAM2 (IntAct/BioGRID) [PMID 26186194, 28514442, 33961781]; HTRA1 (HPRD) [PMID 15101818]; IFNAR1 (BioGRID) [PMID 33961781]; IFNGR1 (IntAct/BioGRID) [PMID 28514442, 33961781]; IL20RB (BioGRID) [PMID 33961781]; KCNE3 (BioGRID) [PMID 33961781]; KCNE4 (BioGRID) [PMID 33961781]; KLRC1 (BioGRID) [PMID 33961781]; LDLRAD1 (BioGRID) [PMID 33961781]; LITAF (IntAct/BioGRID) [PMID 28514442, 33961781]; LMNA (BioGRID) [PMID 24623722]; LPAR2 (BioGRID) [PMID 33961781]; LRRIQ1 (IntAct/BioGRID) [PMID 28514442, 33961781]; MANSC1 (IntAct/BioGRID) [PMID 28514442, 33961781].
LRP10 interacts with MARCHF1 (BioGRID) [PMID 33961781]; MARCHF4 (BioGRID) [PMID 33961781]; MFSD14B (IntAct/BioGRID) [PMID 32296183]; MGST3 (IntAct/BioGRID) [PMID 32296183]; MIP (IntAct) [PMID 32296183]; MRAP2 (IntAct/BioGRID) [PMID 28514442, 33961781]; MRPS18B (IntAct/BioGRID) [PMID 32296183]; NDFIP2 (BioGRID) [PMID 33961781]; NOTO (IntAct/BioGRID) [PMID 32296183]; NRSN1 (BioGRID) [PMID 33961781]; OR10H1 (BioGRID) [PMID 33961781]; OR10H2 (BioGRID) [PMID 33961781]; OR1M1 (BioGRID) [PMID 33961781]; OR2G6 (BioGRID) [PMID 33961781]; P2RX4 (BioGRID) [PMID 33961781]; PCDHA8 (BioGRID) [PMID 33961781]; PDCD1LG2 (IntAct/BioGRID) [PMID 32296183]; PLEKHO1 (IntAct/BioGRID) [PMID 32296183]; PTH2R (BioGRID) [PMID 33961781]; RAC1 (BioGRID) [PMID 31871319]; RAC3 (BioGRID) [PMID 31871319]; RELT (BioGRID) [PMID 33961781]; RGS9BP (BioGRID) [PMID 33961781]; RHOA (BioGRID) [PMID 31871319]; RHOB (BioGRID) [PMID 31871319].
LRP10 interacts with RHOC (BioGRID) [PMID 31871319]; RHOG (BioGRID) [PMID 31871319]; RHOJ (BioGRID) [PMID 31871319]; RHOQ (BioGRID) [PMID 31871319]; RHOU (BioGRID) [PMID 31871319]; RIGI (BioGRID) [PMID 32513696]; RND2 (BioGRID) [PMID 31871319]; RNF149 (BioGRID) [PMID 33961781]; RUSF1 (IntAct/BioGRID) [PMID 28514442]; RXFP1 (BioGRID) [PMID 33961781]; SCAP (BioGRID) [PMID 33961781]; SIDT2 (BioGRID) [PMID 33961781]; SLC10A1 (IntAct/BioGRID) [PMID 32296183]; SLC14A2 (IntAct/BioGRID) [PMID 32296183]; SLC20A1 (IntAct/BioGRID) [PMID 28514442, 33961781]; SLC39A4 (IntAct/BioGRID) [PMID 26186194, 28514442, 33961781]; SLC39A5 (IntAct/BioGRID) [PMID 28514442, 33961781]; SMIM1 (IntAct/BioGRID) [PMID 32296183]; SMIM5 (BioGRID) [PMID 33961781]; SPINT2 (IntAct/BioGRID) [PMID 26186194, 28514442, 33961781]; ST6GALNAC6 (IntAct/BioGRID) [PMID 32296183]; SYT11 (BioGRID) [PMID 33961781]; TGFBR2 (IntAct/BioGRID) [PMID 26186194, 28514442, 33961781]; TGOLN2 (BioGRID) [PMID 35696571]; TMEM130 (BioGRID) [PMID 33961781].
LRP10 interacts with TMEM179B (IntAct/BioGRID) [PMID 32296183]; TMEM231 (IntAct/BioGRID) [PMID 26186194, 28514442, 33961781]; TMEM237 (IntAct/BioGRID) [PMID 32296183]; TMEM243 (IntAct/BioGRID) [PMID 32296183]; TMEM59 (BioGRID) [PMID 33961781]; TMEM74 (BioGRID) [PMID 33961781]; TMPRSS13 (BioGRID) [PMID 33961781]; TMPRSS3 (IntAct/BioGRID) [PMID 28514442, 33961781]; TNFRSF10A (IntAct/BioGRID) [PMID 28514442, 33961781]; TNFRSF10D (BioGRID) [PMID 33961781]; TPCN2 (IntAct/BioGRID) [PMID 28514442, 33961781]; TRDN (IntAct/BioGRID) [PMID 28514442, 33961781]; TSPAN12 (IntAct) [PMID 19587294]; TSPAN17 (BioGRID) [PMID 33961781]; TSPAN3 (BioGRID) [PMID 26186194]; WWP1 (BioGRID) [PMID 31340145, 33961781]; ZDHHC12 (BioGRID) [PMID 33961781].